Deafness
Homo sapiens, DisGeNET, curated associations

UMLS: C0011053
Class: Finding

Associated genes (25):
- GJB3 (gap junction protein beta 3): score 0.50; CTD, GENOMICS_ENGLAND; 2 papers
- TMTC2 (transmembrane O-mannosyltransferase targeting cadherins 2): score 0.50; CTD, GENOMICS_ENGLAND; 1 papers
- GJB2 (gap junction protein beta 2): score 0.45; CTD; 1 papers
- OTOF (otoferlin): score 0.40; CTD; 1 papers
- CLDN14 (claudin 14): score 0.40; CTD; 1 papers
- PJVK (pejvakin): score 0.40; CTD; 1 papers
- JAG1 (jagged canonical Notch ligand 1): score 0.31; CTD; 1 papers
- AK2 (adenylate kinase 2): score 0.31; CTD; 1 papers
- PCDH15 (protocadherin related 15): score 0.31; CTD; 1 papers
- BDNF (brain derived neurotrophic factor): score 0.30; CTD; 2 papers
- CACNA1D (calcium voltage-gated channel subunit alpha1 D): score 0.30; CTD; 1 papers
- FOXI1 (forkhead box I1): score 0.30; GENOMICS_ENGLAND; 1 papers
- SMAD4 (SMAD family member 4): score 0.30; CTD; 1 papers
- MITF (melanocyte inducing transcription factor): score 0.30; CTD; 1 papers
- NR4A2 (nuclear receptor subfamily 4 group A member 2): score 0.30; CTD; 4 papers
- PAX3 (paired box 3): score 0.30; CTD; 1 papers
- PLS1 (plastin 1): score 0.30; GENOMICS_ENGLAND; 1 papers
- POLD1 (DNA polymerase delta 1, catalytic subunit): score 0.30; CTD; 1 papers
- CDC14A (cell division cycle 14A): score 0.30; CTD; 1 papers
- PISD (phosphatidylserine decarboxylase): score 0.30; GENOMICS_ENGLAND; 1 papers
- ESPN (espin): score 0.30; CTD; 2 papers
- SPATC1L (spermatogenesis and centriole associated 1 like): score 0.30; GENOMICS_ENGLAND; 1 papers
- SERAC1 (serine active site containing 1): score 0.30; CTD; 1 papers
- RSPH4A (radial spoke head component 4A): score 0.30; GENOMICS_ENGLAND; 1 papers
- SLC26A5 (solute carrier family 26 member 5): score 0.30; CTD; 1 papers
